Organism: Homo sapiens
Source: Harmonizome dataset HMDB Metabolites of Enzymes
Set type: metabolite
Association: protein-metabolite associations by manual literature curation
Measurement: association by literature curation

Genes (120):
PLCH1 STAC PNLIPRP3 BRAF MOGAT2 DGKD PLPP3 PRKD2 GAL3ST1 PRKCG TNS2 CEL PLCD3 STAC3 DGKG DGKA PRKD3 CDS2 PLEKHM3 ARHGEF2 ARAF VAV3 KSR2 PNPLA3 SNTG1
RASSF5 LIPC LIPF CDC42BPA VAV1 RASGRP4 PLCE1 DAGLB PNPLA4 VAV2 PLCG1 AWAT1 MYO9B DGAT1 CDS1 ARHGAP45 PRKD1 PNLIPRP2 PLCH2 AWAT2 TRPC6 SGMS1 GMIP CDC42BPG PLCB3
ROCK1 DGKE MYO9A RACGAP1 PCYT1A UNC13A UNC13B PITPNM1 AGK MOGAT1 CIT ARHGAP29 DEF8 PLPP2 ARHGEF28 PLEKHM1P1 DGAT2 PLPP1 DGKI DGKQ SGMS2 LPL PGS1 PLCB1 PNLIP
DGKH PRKCE TRPC7 CDIPT CDC42BPB PLCD1 PRKCZ PLCB4 PLCG2 CHPT1 PNLIPRP1 PRKCA DGAT2L6 AKAP13 RASSF1 DGKB RASGRP3 DAGLA STAC2 PLCZ1 PRKCB DGKZ KSR1 RAF1 PDZD8
LIPE CHN2 DGKK LIPG TRPC3 PLCB2 RASGRP2 MOGAT3 RASGRP1 ROCK2 CHN1 PRKCQ PLCD4 RAPGEF2 PRKCH PNPLA2 UNC13C PRKCI PLEKHM1 PRKCD

Set: DG(18:4(6Z,9Z,12Z,15Z)/14:1(9Z)/0:0)
Link: http://www.hmdb.ca/metabolites/HMDB07328
